Organism: Mus musculus
Source: Gene Ontology annotations
Aspect: biological process
Evidence codes: IEA electronic annotation; ISO sequence orthology

Genes annotated directly (1):
- Apoe (apolipoprotein E): involved in, IEA; ISO

GO term: regulation of cellular response to very-low-density lipoprotein particle stimulus
Any process that modulates the frequency, rate or extent of cellular response to very-low-density lipoprotein particle stimulus.
Identifier: GO:1905890
Synonyms: regulation of cellular response to VLDL particle stimulus
Parent terms: is a regulation of response to stimulus; is a regulation of cellular process
Regulates: regulates cellular response to very-low-density lipoprotein particle stimulus
